Compound: TRIMETHADIONE
Species: Homo sapiens
Database: Probes & Drugs

Targets (4):
- CACNA1G (calcium voltage-gated channel subunit alpha1 G): blocker; drug target
- CACNA1H (calcium voltage-gated channel subunit alpha1 H): blocker; drug target
- CACNA1I (calcium voltage-gated channel subunit alpha1 I): blocker; drug target
- LMNA (lamin A/C): biochemical pActivity 4.85
